# RACK1

Organism: Homo sapiens
Source: miEAA, miRTarBase mature

microRNAs (19):
hsa-miR-324-3p hsa-miR-18a-5p hsa-miR-324-5p hsa-miR-183-5p hsa-miR-186-5p hsa-miR-1180-3p hsa-miR-575 hsa-miR-29b-3p hsa-miR-196b-5p hsa-miR-132-3p hsa-miR-4328 hsa-miR-4676-5p hsa-miR-30c-2-3p hsa-miR-124-3p hsa-miR-23b-3p hsa-miR-1226-3p hsa-miR-296-3p hsa-miR-877-5p hsa-miR-744-5p
